# PMC4943968 F5

Organism: Homo sapiens
Source: Enrichr library PFOCR Pathways 2023
Set type: genes read from a pathway figure of a published paper
Resource: https://pfocr.wikipathways.org/

Genes (18):
BUB3 CDC20 CDC45 CDK2 CDK7 E2F4 MCM3 MDM2 ORC2 ORC3 ORC5 PCNA RAD21 SKP2 SMAD2 SMAD3 SMAD4 SMC3

Study: PMC4943968
